Organism: Schizosaccharomyces pombe
Source: Gene Ontology annotations
Aspect: biological process
Evidence codes: IBA biological aspect of ancestor; IEA electronic annotation; IGI genetic interaction; IMP mutant phenotype; ISM sequence model; ISO sequence orthology; NAS non-traceable author statement

Genes annotated directly (18):
- cwh43 (glycosylceramide biosynthesis protein): involved in, IBA
- gup1 (MBOAT family O-acyltransferase): involved in, IBA
- pga3 (GPI-phospholipase A2 activity regulator): involved in, IEA; ISO
- pga1 (GPI-mannosyltransferase II complex subunit Pga1): involved in, IBA; IEA
- gpi15 (pig-H family GPI synthesis protein): involved in, NAS PMID:26474840; IEA; IBA
- smp3 (alpha-1,2-mannosyltransferase): involved in, IBA; IEA
- gpi2 (pig-C family GPI synthesis protein): involved in, NAS PMID:26474840; IEA; IBA
- arv1 (Arv1-like family protein Arv1): involved in, IBA
- its8 (pig-N family GPI synthesis protein): involved in, IMP PMID:11297516; IEA; IBA
- gpi3 (pig-A family phosphatidylinositol N-acetylglucosaminyltransferase subunit Gpi3): involved in, NAS PMID:26474840; IEA; IBA
- gpi12 (pig-L family GPI synthesis protein): involved in, ISO; IEA
- gpi10 (pig-B family GPI synthesis protein): involved in, IBA; IEA
- dpm3 (dolichol-phosphate mannosyltransferase subunit 3): involved in, ISO PMID:10835346
- gwt1 (glucosaminyl-phosphotidylinositol O-acyltransferase): involved in, IGI with UniProtKB:Q7Z7B1 PMID:14517336; IEA; IBA
- gpi1 (phosphatidylinositol N-acetylglucosaminyltransferase): involved in, NAS PMID:26474840; IGI with SGD:S000003448 PMID:9046095; IEA; IBA
- SPOM_SPCC1450.15 (pig-F/3-ketosphinganine reductase fusion protein): involved in, IEA; ISO
- mug84 (pig-P phosphatidylinositol N-acetylglucosaminyltransferase subunit): involved in, NAS PMID:26474840; IBA
- SPOM_SPAC227.19C (uncharacterized protein): involved in, NAS PMID:26474840; ISM

Genes annotated directly: involved in, IEA (5):
- gaa1 (GPI-anchor transamidase complex subunit Gaa1)
- gab1 (Pig-U family GPI transamidase subunit)
- gpi16 (pig-T family GPI synthesis protein)
- gpi17 (putative pig-S family phosphatidylinositol-glycan biosynthesis protein)
- gpi8 (GPI-anchor transamidase)

Genes annotated directly: involved in, IEA; IBA (7):
- SPOM_SPAC630.12 (lipid phosphatase)
- gpi18 (dolichyl-phosphate-mannose--glycolipid alpha-mannosyltransferase PIGV)
- ted1 (phosphoprotein phosphatase)
- gpi13 (pig-O family ethanolamine phosphate transferase)
- pbn1 (GPI synthesis protein pig-X)
- gpi7
- gpi14 (pig-M family mannosyltransferase)

Complexes and other annotated entities (1):
- Glycosylphosphatidylinositol-N-acetylglucosaminyltransferase complex: involved in, NAS PMID:26474840

GO term: GPI anchor biosynthetic process
The chemical reactions and pathways resulting in the formation of a glycosylphosphatidylinositol (GPI) anchor that attaches some membrane proteins to the lipid bilayer of the cell membrane. The phosphatidylinositol group is linked via the C-6 hydroxyl residue of inositol to a carbohydrate chain which is itself linked to the protein via an ethanolamine phosphate group, its amino group forming an amide linkage with the C-terminal carboxyl of the protein. Some GPI anchors have variants on this canonical linkage.
Identifier: GO:0006506
Synonyms: glycosylphosphatidylinositol biosynthesis; glycosylphosphatidylinositol biosynthetic process; GPI anchor anabolism; GPI anchor biosynthesis; GPI anchor formation; GPI anchor synthesis
Parent terms: is a GPI anchor metabolic process; is a glycolipid biosynthetic process; is a glycerophospholipid biosynthetic process; part of GPI anchored protein biosynthesis
